Organism: Homo sapiens
Source: Enrichr library Azimuth 2023
Set type: marker genes of a cell type
Resource: https://azimuth.hubmapconsortium.org/

Genes (9):
CCR5 CD38 CD8A CHI3L2 LEF1 LRRN3 SIRPG SOX4 TNFRSF9

Set: PBMC-L3-CD8+ Naive T 2
